Organism: Sus scrofa
Source: Gene Ontology annotations
Aspect: biological process
Evidence codes: IEA electronic annotation

Genes annotated directly (1):
- TARBP2 (TARBP2 subunit of RISC loading complex): involved in, IEA

Further genes annotated to more specific terms (4):
- TRUB1 (TruB pseudouridine synthase family member 1)
- TGFB1 (transforming growth factor beta 1)
- ZC3H10 (zinc finger CCCH-type containing 10)
- BCDIN3D (BCDIN3 domain containing RNA methyltransferase)

GO term: regulation of miRNA processing
Any process that modulates the frequency, rate or extent of microRNA processing.
Identifier: GO:1903798
Synonyms: regulation of gene silencing by miRNA, production of miRNAs; regulation of microRNA-mediated gene silencing, production of microRNAs
Parent terms: is a regulation of regulatory ncRNA processing
Regulates: regulates miRNA processing
Child terms with annotated genes: negative regulation of miRNA processing (2); positive regulation of miRNA processing (2); regulation of pre-miRNA processing (2); regulation of primary miRNA processing (1)
